hypermethioninemia
Rattus norvegicus, Alliance of Genome Resources disease annotations

An amino acid metabolic disorder that involves an excess of the amino acid methionine, in the blood. This condition can occur when methionine is not broken down properly in the body.

Identifier: DOID:0050544
Synonyms: deficiency of methionine adenosyltransferase; Hepatic Methionine Adenosyltransferase Deficiency; Hypermethioninemia, Isolated Persistent; MAT1A-RELATED CONDITION; MAT DEFICIENCY; MAT I/III DEFICIENCY
Parent terms: is a amino acid metabolic disorder
Child terms with annotated genes: glycine N-methyltransferase deficiency (1); hypermethioninemia due to adenosine kinase deficiency (1); hypermethioninemia with deficiency of S-adenosylhomocysteine hydrolase (1)
Evidence codes: IEA electronic annotation

Associated genes (1):
- Mat1a (methionine adenosyltransferase 1A): implicated via orthology, IEA based on MAT1A (Hsa)

Further genes annotated to more specific terms (3):
- Adk (adenosine kinase)
- Ahcy (adenosylhomocysteinase)
- Gnmt (glycine N-methyltransferase)
